Organism: Mus musculus
Source: Alliance of Genome Resources curated wild-type expression
Aspect: anatomical structure
Further genes annotated only to more specific terms: 2513

Genes expressed here (75):
- Pax5 (paired box 5): (TS19, RNA in situ) PMID:1283313
- Dnajb5 (DnaJ heat shock protein family (Hsp40) member B5): (TS23, RNA in situ) PMID:21267068
- Rdh5 (retinol dehydrogenase 5): (TS18, RNA in situ) PMID:9539749
- Ferd3l (Fer3 like bHLH transcription factor): (TS19, RNA in situ) PMID:12217327
- Agap1 (ArfGAP with GTPase domain, ankyrin repeat and PH domain 1): (TS23, RNA in situ) PMID:21267068
- Capza2 (capping actin protein of muscle Z-line subunit alpha 2): (TS23, RNA in situ) PMID:21267068
- Rab30 (RAB30, member RAS oncogene family): (TS23, RNA in situ) PMID:21267068
- Irx2 (Iroquois homeobox 2): (TS19, RNA in situ) PMID:11520674
- Sox9 (SRY (sex determining region Y)-box 9): (TS22, immunohistochemistry) PMID:26940020; (TS20, immunohistochemistry) PMID:26940020; 5 more
- Gsc2 (goosecoid homebox 2): (TS19, RNA in situ) PMID:9700206; (TS19, RNA in situ) PMID:9811927
- Irx4 (Iroquois homeobox 4): (TS19, RNA in situ) PMID:11520674
- Kif1a (kinesin family member 1A): (TS23, RNA in situ) PMID:21267068
- Arpc5l (actin related protein 2/3 complex, subunit 5-like): (TS23, RNA in situ) PMID:21267068
- Irx1 (Iroquois homeobox 1): (TS19, RNA in situ) PMID:11520674
- Pitx2 (paired-like homeodomain transcription factor 2): (TS20, RNA in situ) PMID:9026314; (TS19, RNA in situ) PMID:9026314; 1 more
- Pde10a (phosphodiesterase 10A): (TS23, RNA in situ) PMID:21267068
- Stambpl1 (STAM binding protein like 1): (TS23, RNA in situ) PMID:21267068
- Gad1 (glutamate decarboxylase 1): (TS19, RNA in situ) PMID:10931484
- Lhx4 (LIM homeobox protein 4): (TS23, RNA in situ) PMID:21267068
- Kirrel3 (kirre like nephrin family adhesion molecule 3): (TS19, RNA in situ) PMID:22205279
- Jak1 (Janus kinase 1): (TS23, RNA in situ) PMID:21267068
- Sh3bgrl3 (SH3 domain binding glutamic acid-rich protein-like 3): (TS23, RNA in situ) PMID:21267068
- Irx3 (Iroquois related homeobox 3): (TS19, RNA in situ) PMID:11520674
- Synpr (synaptoporin): (TS23, RNA in situ) PMID:21267068
- Shox2 (SHOX homeobox 2): (TS20, RNA in situ) PMID:25528224
- Gata3 (GATA binding protein 3): (TS19, RNA in situ) PMID:7956841
- Otx2 (orthodenticle homeobox 2): (TS18, immunohistochemistry) PMID:9753681
- Laptm4b (lysosomal-associated protein transmembrane 4B): (TS23, RNA in situ) PMID:21267068
- Tspan17 (tetraspanin 17): (TS23, RNA in situ) PMID:21267068
- Gap43 (growth associated protein 43): (TS19, RNA in situ) PMID:12106019; (TS19, immunohistochemistry) PMID:12106019
- Mtus2 (microtubule associated tumor suppressor candidate 2): (TS23, RNA in situ) PMID:21267068
- Acaa1b (acetyl-Coenzyme A acyltransferase 1B): (TS23, RNA in situ) PMID:21267068
- Cntn2 (contactin 2): (TS19, immunohistochemistry) PMID:8089271
- Ppp6r2 (protein phosphatase 6, regulatory subunit 2): (TS23, RNA in situ) PMID:21267068
- Mbp (myelin basic protein): (TS28, immunohistochemistry) PMID:26940020
- Atp1b1 (ATPase, Na+/K+ transporting, beta 1 polypeptide): (TS23, RNA in situ) PMID:21267068
- Syt2 (synaptotagmin II): (TS23, RNA in situ) PMID:21267068
- Wif1 (Wnt inhibitory factor 1): (TS18, RNA in situ) PMID:18586116
- Dcun1d5 (defective in cullin neddylation 1 domain containing 5): (TS23, RNA in situ) PMID:21267068
- Arnt2 (aryl hydrocarbon receptor nuclear translocator 2): (TS19, RNA in situ) PMID:12502753
- St6galnac5 (ST6 (alpha-N-acetyl-neuraminyl-2,3-beta-galactosyl-1,3)-N-acetylgalactosaminide alpha-2,6-sialyltransferase 5): (TS23, RNA in situ) PMID:21267068
- Fgfbp3 (fibroblast growth factor binding protein 3): (TS23, RNA in situ) PMID:21267068
- Pdgfra (platelet derived growth factor receptor, alpha polypeptide): (TS24, immunohistochemistry) PMID:26940020; (TS20, immunohistochemistry) PMID:26940020; 3 more
- Tubb3 (tubulin, beta 3 class III): (TS19, immunohistochemistry) PMID:22101279
- Spred2 (sprouty-related EVH1 domain containing 2): (TS19, knock-in reporter) PMID:20882678
- Unc5d (unc-5 netrin receptor D): (TS23, RNA in situ) PMID:21267068
- Irx5 (Iroquois homeobox 5): (TS19, RNA in situ) PMID:11520674
- Slc32a1 (solute carrier family 32 (GABA vesicular transporter), member 1): (TS19, RNA in situ) PMID:15826867
- Acaa1a (acetyl-Coenzyme A acyltransferase 1A): (TS23, RNA in situ) PMID:21267068
- Mmd2 (monocyte to macrophage differentiation-associated 2): (TS23, RNA in situ) PMID:21267068
- Shf (Src homology 2 domain containing F): (TS23, RNA in situ) PMID:21267068
- Gtf2ird1 (general transcription factor II I repeat domain-containing 1): (TS19, immunohistochemistry) PMID:12971990
- Dach1 (dachshund family transcription factor 1): (TS19, RNA in situ) PMID:11804780
- Zdhhc2 (zinc finger, DHHC domain containing 2): (TS23, RNA in situ) PMID:21267068
- Mecp2 (methyl CpG binding protein 2): (TS19, immunohistochemistry) PMID:11809720
- Olig2 (oligodendrocyte transcription factor 2): (TS19, immunohistochemistry) PMID:26940020
- Add2 (adducin 2): (TS23, RNA in situ) PMID:21267068
- Emb (embigin): (TS23, RNA in situ) PMID:21267068
- Ascl1 (achaete-scute family bHLH transcription factor 1): (TS18, RNA in situ) PMID:11076756
- Cds1 (CDP-diacylglycerol synthase 1): (TS23, RNA in situ) PMID:21267068
- Pcna (proliferating cell nuclear antigen): (TS19, immunohistochemistry) PMID:22101279
- Naa25 (N(alpha)-acetyltransferase 25, NatB auxiliary subunit): (TS19, immunohistochemistry) PMID:22101279
- Irx6 (Iroquois homeobox 6): (TS19, RNA in situ) PMID:11520674
- Naa20 (N(alpha)-acetyltransferase 20, NatB catalytic subunit): (TS19, immunohistochemistry) PMID:22101279
- Pla2g5 (phospholipase A2, group V): (TS23, RNA in situ) PMID:21267068
- Nyap1 (neuronal tyrosine-phosphorylated phosphoinositide 3-kinase adaptor 1): (TS23, RNA in situ) PMID:21267068
- Ebf1 (early B cell factor 1): (TS20, immunohistochemistry) PMID:8756438
- Nefl (neurofilament, light polypeptide): (TS23, RNA in situ) PMID:21267068
- Tmem14c (transmembrane protein 14C): (TS23, RNA in situ) PMID:21267068
- Echdc2 (enoyl Coenzyme A hydratase domain containing 2): (TS23, RNA in situ) PMID:21267068
- Lypd1 (Ly6/Plaur domain containing 1): (TS23, RNA in situ) PMID:21267068
- Pip4k2a (phosphatidylinositol-5-phosphate 4-kinase, type II, alpha): (TS23, RNA in situ) PMID:21267068
- Dennd6b (DENN domain containing 6B): (TS23, RNA in situ) PMID:21267068
- Ms4a3 (membrane-spanning 4-domains, subfamily A, member 3): (TS18, immunohistochemistry) PMID:15704002
- Ccl2 (C-C motif chemokine ligand 2): (TS23, RNA in situ) PMID:21267068

Structure: metencephalon basal plate
Identifier: EMAPA:17078
Parent terms: is a hindbrain basal plate; part of metencephalon lateral wall
Child terms with annotated genes: metencephalon basal plate mantle layer (4); metencephalon basal plate ventricular layer (398); pons (2561)
